Organism: Homo sapiens
Source: miEAA, miRTarBase mature

microRNAs (53):
hsa-miR-149-3p, hsa-miR-6779-5p, hsa-miR-30c-1-3p, hsa-miR-6799-5p, hsa-miR-4692, hsa-miR-23b-3p, hsa-miR-6808-5p, hsa-miR-4514, hsa-miR-222-3p, hsa-miR-431-5p, hsa-miR-4728-5p, hsa-miR-485-5p, hsa-miR-30c-2-3p, hsa-miR-23c, hsa-miR-6893-5p, hsa-miR-1288-5p, hsa-miR-130a-5p, hsa-miR-3929, hsa-miR-124-3p, hsa-miR-4478, hsa-miR-6785-5p, hsa-miR-3691-3p, hsa-miR-3689a-3p, hsa-miR-181a-5p, hsa-miR-6884-5p,
hsa-miR-103a-3p, hsa-miR-3689b-3p, hsa-miR-450a-1-3p, hsa-miR-141-5p, hsa-miR-1-3p, hsa-miR-665, hsa-miR-4649-3p, hsa-miR-6788-5p, hsa-miR-23a-3p, hsa-miR-1273h-5p, hsa-miR-7160-5p, hsa-miR-6511a-5p, hsa-miR-1910-3p, hsa-miR-3065-3p, hsa-miR-1827, hsa-miR-887-5p, hsa-miR-6513-5p, hsa-miR-6883-5p, hsa-miR-107, hsa-miR-30b-3p, hsa-miR-3689c, hsa-miR-6780a-5p, hsa-miR-3122, hsa-miR-3913-5p, hsa-miR-940,
hsa-miR-6798-5p, hsa-miR-219b-5p, hsa-miR-7106-5p

microRNA set: GNAI3
